# Smooth muscle cell, Lung

Organism: Homo sapiens
Source: CellMarker 2.0
Tissue: Lung
Condition: normal

Marker genes (6):
- ACTA2 (actin alpha 2, smooth muscle): experiment (PMID 32317643)
- ACTG2 (actin gamma 2, smooth muscle): experiment (PMID 32832599)
- DES (desmin): experiment (PMID 32832599)
- MYH11 (myosin heavy chain 11): experiment (PMID 32317643)
- PDGFRB (platelet derived growth factor receptor beta): experiment (PMID 32832599)
- PLN (phospholamban): experiment (PMID 32832599)

Cell Ontology: CL:0000192
Papers: Collagen-producing lung cell atlas identifies multiple subsets with distinct localization and relevance to fibrosis. Nature communications 2020 (PMID 32317643) | Single-cell RNA-seq reveals ectopic and aberrant lung-resident cell populations in idiopathic pulmonary fibrosis. Science advances 2020 (PMID 32832599)
